# regulation of pteridine metabolic process (GO:0042068)

Organism: Danio rerio
Source: FishEnrichr library GO Biological Process GeneRIF Predicted zscore
Set type: genes predicted for the term from their co-expression with genes already linked to it

Genes (96):
ahctf1, ajuba, anln, apoba, aspm, asz1, aurka, aurkb, avd, bace2, bmb, bmi1a, bmp15, brca2, buc, ca15b, cad, caprin2, cat, ccnb1, ccnb2, ccne1, cdc25b, cdh1, cdk2,
cdt1, cebp1, chd8, cnot8, cnp, csad, ctnna1, ctnnb2, ctsba, cyp11a1.1, dazl, desi2, dnmt1, dtl, eepd1, elavl2, eomesa, epcam, esco2, grip2a, gspt1l, hells, hmmr, ippk, irag2,
jmjd6, kif11, llgl1, lmo7b, lnx2b, med24, micall2a, micall2b, mid1ip1l, mkks, mpx, myh9a, mylipa, nanog, ncapd2, ncaph, nme2b.1, paics, pak4, plxnb2a.1, ppfia1, prmt6, prpf8, pth1a, racgap1,
rarab, rbpja, sass6, septin9a, slc16a3b, slc25a25a, slco1d1, smad2, smad5, sox19b, tbp, tjp3, tmprss4a, tnpo2a, top2a, tpcn2, ubr3, uhrf1, unga, urb2, wnt8a
